Organism: Rattus norvegicus
Source: miEAA, miRWalk GO mature

microRNAs (5):
- rno-miR-214-3p
- rno-miR-29a-3p
- rno-miR-29b-3p
- rno-miR-29c-3p
- rno-miR-494-3p

microRNA set: GO0042472 inner ear morphogenesis
